Organism: Homo sapiens
Source: DisGeNET, all sources
Class: Disease or Syndrome

Score below 0.1, mostly text-mined (6):
DOCK3, PEBP1, PKD1, MED1, PPBP, SMUG1

Disease: Aneurysm, Mycotic
UMLS: C0085808
